Organism: Homo sapiens
Source: Harmonizome dataset GO Biological Process Annotations 2025
Set type: biological process
Association: gene-biological process associations from curated gene annotations
Measurement: association by literature curation

Genes (58):
IRAK1, TANK, EGR1, IL1B, PTGIS, CACTIN, RPS6KA4, SPAM1, NR1D1, GBP2, IL1R1, DAB2IP, MAPK3, MAPK13, IRAK3, NLRP7, GBP1, IRAK4, ANKRD1, RPS6KA5, CCL5, TNIP2, NFKBIA, RELA, NFKB1,
PLCB1, HYAL2, NKX3-1, ADAMTS12, CXCL8, UPF1, TRAF6, RC3H1, ST18, HYAL3, ZC3H12A, MAPK11, HIF1A, SFRP1, HAS2, ATL1, IRAK2, CCL3, MYLK3, ADAMTS7, RBMX, IKBKB, SOX9, IL1RAP, USP32,
PYCARD, ACOD1, MYD88, SIRPA, TOLLIP, CCL2, MAP3K7, CD47

Gene set: cellular response to interleukin-1
Any process that results in a change in state or activity of a cell (in terms of movement, secretion, enzyme production, gene expression, etc.) as a result of an interleukin-1 stimulus. (Gene Ontology, GO_0071347)
Link: http://amigo.geneontology.org/amigo/term/GO:0071347
